Lisinopril Action Pathway
Rattus norvegicus, PathWhiz, Enrichment Map gene sets

Identifier: PW000228
Note: members projected from human orthologs

Genes (3):
Ace Agt Ren
